# TG(16:1(9Z)/18:4(6Z,9Z,12Z,15Z)/18:2(9Z,12Z))

Organism: Homo sapiens
Source: Harmonizome dataset HMDB Metabolites of Enzymes
Set type: metabolite
Association: protein-metabolite associations by manual literature curation
Measurement: association by literature curation

Genes (34):
MOGAT2 LPL PNPLA4 CEL APOA1 CPT1B DGAT1 CD36 PNLIPRP1 APOA5 PNPLA3 APOB APOA4 LIPC LIPA APOC3 PNLIP PNLIPRP2 MOGAT3 MOGAT1 P4HB MGLL DGAT2 MTTP PLB1
APOE CES1 LIPF CETP LIPE CPT2 CPT1A SLC27A1 LIPG

Link: http://www.hmdb.ca/metabolites/HMDB48948
